# lung small cell carcinoma

Organism: Homo sapiens
Source: Alliance of Genome Resources disease annotations
Evidence codes: IAGP association of genotype and phenotype; IDA direct assay; IEP expression pattern; IMP mutant phenotype

A lung carcinoma that has material basis in primitive-appearing cells that are smaller than normal cells and is located in the lung.

Associated genes (42):
- CDKN1B (cyclin dependent kinase inhibitor 1B): marker, IEP PMID:9500468
- KMT2D (lysine methyltransferase 2D): implicated, IAGP PMID:27873319; IAGP PMID:29748005; IAGP PMID:29627316; 1 more
- CYP24A1 (cytochrome P450 family 24 subfamily A member 1): implicated, IAGP PMID:31264381
- APOC3 (apolipoprotein C3): marker, IEP PMID:26996551
- XPO5 (exportin 5): implicated, IAGP PMID:24648983
- RICTOR (RPTOR independent companion of MTOR complex 2): marker, IEP PMID:31454632 | implicated, IAGP PMID:27863413
- FAT1 (FAT atypical cadherin 1): implicated, IAGP PMID:31199602
- HSPA1B (heat shock protein family A (Hsp70) member 1B): implicated, IAGP PMID:22468780
- HBB (hemoglobin subunit beta): implicated, IDA PMID:36106347
- RARB (retinoic acid receptor beta): implicated, IAGP PMID:29851970
- E2F1 (E2F transcription factor 1): marker, IEP PMID:11313916; IEP PMID:24755270 | implicated, IMP PMID:23792570
- LAMA3 (laminin subunit alpha 3): implicated, IAGP PMID:12855645
- TRPA1 (transient receptor potential cation channel subfamily A member 1): marker, IEP PMID:23219522
- MTOR (mechanistic target of rapamycin kinase): implicated, IAGP PMID:28280736
- LAMC2 (laminin subunit gamma 2): implicated, IAGP PMID:12855645
- CSF1R (colony stimulating factor 1 receptor): marker, IEP PMID:1390197
- APOA1 (apolipoprotein A1): marker, IEP PMID:26996551
- BCL2 (BCL2 apoptosis regulator): implicated, IAGP PMID:26311051
- ATRX (ATRX chromatin remodeler): implicated, IAGP PMID:29748005 | marker, IEP PMID:31374064
- RAD52 (RAD52 DNA repair protein): implicated, IAGP PMID:27531263; IAGP PMID:26629180
- CHRNA9 (cholinergic receptor nicotinic alpha 9 subunit): implicated, IAGP PMID:22280835
- KDM6A (lysine demethylase 6A): implicated, IAGP PMID:31199602
- PIK3R1 (phosphoinositide-3-kinase regulatory subunit 1): implicated, IAGP PMID:28280736
- SKP2 (S-phase kinase associated protein 2): marker, IEP PMID:12107105
- TP73 (tumor protein p73): implicated, IAGP PMID:26168399
- GRP (gastrin releasing peptide): marker, IEP PMID:30146822
- CHRNA3 (cholinergic receptor nicotinic alpha 3 subunit): implicated, IAGP PMID:22280835 | marker, IEP PMID:20124469
- DNMT3B (DNA methyltransferase 3 beta): implicated, IAGP PMID:15528220
- ITGB1 (integrin subunit beta 1): marker, IEP PMID:21063403; IEP PMID:12168902
- FOXA1 (forkhead box A1): marker, IEP PMID:22383183
- AXIN2 (axin 2): implicated, IAGP PMID:30346805
- ATM (ATM serine/threonine kinase): implicated, IAGP PMID:28642860
- CHRNA5 (cholinergic receptor nicotinic alpha 5 subunit): marker, IEP PMID:20124469
- MAX (MYC associated transcriptional regulator X): implicated, IAGP PMID:24362264
- LAMB3 (laminin subunit beta 3): implicated, IAGP PMID:12855645
- CCND1 (cyclin D1): implicated, IAGP PMID:29739297
- PBRM1 (polybromo 1): implicated, IAGP PMID:29748005
- MTHFR (methylenetetrahydrofolate reductase): implicated, IAGP PMID:17533396
- EEF2 (eukaryotic translation elongation factor 2): marker, IEP PMID:24589652
- ACVR1B (activin A receptor type 1B): implicated, IAGP PMID:33880365
- CHRNB4 (cholinergic receptor nicotinic beta 4 subunit): marker, IEP PMID:20124469
- PTK2 (protein tyrosine kinase 2): implicated, IAGP PMID:20802517 | marker, IEP PMID:21800286

Identifier: DOID:5409
Synonyms: oat cell carcinoma of lung; oat cell lung cancer; small cell cancer of the lung; small cell carcinoma of lung; small cell lung cancer; small cell neuroendocrine carcinoma
Parent terms: is a small cell carcinoma; is a neuroendocrine carcinoma; is a bronchus carcinoma; is a lung carcinoma
